# Tooth progenitor cell, Embryo

Organism: Mus musculus
Source: CellMarker 2.0
Tissue: Embryo
Condition: normal

Marker genes (6):
- Col11a1 (collagen, type XI, alpha 1): experiment (PMID 30787437)
- Col2a1 (collagen, type II, alpha 1): experiment (PMID 30787437)
- Col9a1 (collagen, type IX, alpha 1): experiment (PMID 30787437)
- Foxp2 (forkhead box P2): experiment (PMID 30787437)
- Pax9 (paired box 9): experiment (PMID 30787437)
- Sox9 (SRY (sex determining region Y)-box 9): experiment (PMID 30787437)

Papers: The single-cell transcriptional landscape of mammalian organogenesis. Nature 2019 (PMID 30787437)
